Gene list: NCI-H2591
Species: Homo sapiens
Database: Harmonizome dataset Sanger Dependency Map Cancer Cell Line Proteomics
Description: cell line derived from Mesothelioma Unknown (Cell Model Passports, SIDM00101)
Link: https://cellmodelpassports.sanger.ac.uk/passports/SIDM00101
Set type: cell line
Association: gene-cell line associations by differential expression of genes across cell lines
Measurement: protein expression by mass spectrometry

Higher abundance (98):
CENPF, TMEM245, PDE12, MFGE8, ACACA, HEXA, NBR1, TXNRD1, TMEM192, BAZ1A, FLNB, RPP30, FXN, CTSH, SMURF1, PGRMC2, ZNF318, DPP7, POP4, PPP1R12BP1, FLNC, FAR1, TUBB6, SDCBP, NSUN5,
THBS3, PPME1, MVB12A, PLEKHA7, OTULIN, KDSR, ARL6IP1, TMOD3, CCPG1, WDR54, LAMTOR3, PTPN23, TMEM106B, IDH3G, KRT81, PPIF, TNPO1, PTPN1, PURA, RIC8A, EEA1, MACF1, PDXK, ENTPD8, BRI3,
USP8, CSNK2A2, SEC22B, PML, BAG3, SCAMP2, VMA22, CTPS1, PTP4A1, UIMC1, ALDH5A1, ARF4, TCIRG1, TLE4, PYM1, ATP8B1, NECAP1, DLGAP5, TMEM43, HACD3, MRS2, ARHGEF40, ATP6V0D1, PALM2AKAP2, UAP1L1,
SQSTM1, TSPAN3, SFSWAP, PRDX6, NPC1, CLTCL1, NAP1L5, PODXL, SAR1A, PXN, DCTN5, NME7, PUS7L, VPS26A, VAC14, UBTD1, PI4K2A, UAP1, SLC38A1, LAMTOR1, GNS, AMDHD2, PGM2

Lower abundance (99):
- ACAP2 (ArfGAP with coiled-coil, ankyrin repeat and PH domains 2)
- ACTL6A (actin like 6A)
- ADNP (activity dependent neuroprotector homeobox)
- AKAP8 (A-kinase anchoring protein 8)
- AKAP9 (A-kinase anchoring protein 9)
- ALKBH5 (alkB homolog 5, RNA demethylase)
- ANAPC2 (anaphase promoting complex subunit 2)
- ARMCX2 (armadillo repeat containing X-linked 2)
- ASXL3 (ASXL transcriptional regulator 3)
- ATAD2 (ATPase family AAA domain containing 2)
- ATP13A3 (ATPase 13A3)
- ATP1B3 (ATPase Na+/K+ transporting subunit beta 3)
- B4GALT1 (beta-1,4-galactosyltransferase 1)
- BAG1 (BAG cochaperone 1)
- BCKDK (branched chain keto acid dehydrogenase kinase)
- BCL7A (BAF chromatin remodeling complex subunit BCL7A)
- C5orf22 (chromosome 5 open reading frame 22)
- CCDC126 (coiled-coil domain containing 126)
- CDCA2 (cell division cycle associated 2)
- CHCHD4 (coiled-coil-helix-coiled-coil-helix domain containing 4)
- CHD3 (chromodomain helicase DNA binding protein 3)
- CHERP (calcium homeostasis endoplasmic reticulum protein)
- CMSS1 (cms1 ribosomal small subunit homolog)
- COG4 (component of oligomeric golgi complex 4)
- CPSF2 (cleavage and polyadenylation specific factor 2)
- CTDSPL2 (CTD small phosphatase like 2)
- CUL2 (cullin 2)
- DIDO1 (death inducer-obliterator 1)
- EIF2B5 (eukaryotic translation initiation factor 2B subunit epsilon)
- ENG (endoglin)
- EPHB4 (EPH receptor B4)
- F2 (coagulation factor II, thrombin)
- FHIT (fragile histidine triad diadenosine triphosphatase)
- FHOD1 (formin homology 2 domain containing 1)
- GMPR2 (guanosine monophosphate reductase 2)
- GPATCH8 (G-patch domain containing 8)
- GSN (gelsolin)
- GTF3C2 (general transcription factor IIIC subunit 2)
- GUF1 (GTP binding elongation factor GUF1)
- HAUS7 (HAUS augmin like complex subunit 7)
- HDHD2 (haloacid dehalogenase like hydrolase domain containing 2)
- HJURP (Holliday junction recognition protein)
- HNRNPM (heterogeneous nuclear ribonucleoprotein M)
- HSD17B12 (hydroxysteroid 17-beta dehydrogenase 12)
- IFITM3 (interferon induced transmembrane protein 3)
- INTS9 (integrator complex subunit 9)
- IRS2 (insulin receptor substrate 2)
- KDM1A (lysine demethylase 1A)
- KIAA2013 (KIAA2013)
- KIF22 (kinesin family member 22)
- KNG1 (kininogen 1)
- LRRC4B (leucine rich repeat containing 4B)
- MAFF (MAF bZIP transcription factor F)
- MANBAL (mannosidase beta like)
- MCAT (malonyl-CoA-acyl carrier protein transacylase)
- MEF2D (myocyte enhancer factor 2D)
- MRM1 (mitochondrial rRNA methyltransferase 1)
- MSTO1 (misato mitochondrial distribution and morphology regulator 1)
- NFX1 (nuclear transcription factor, X-box binding 1)
- NUP50 (nucleoporin 50)
- PCNT (pericentrin)
- PDK1 (pyruvate dehydrogenase kinase 1)
- PDXP (pyridoxal phosphatase)
- PEG3 (paternally expressed 3)
- PHC3 (polyhomeotic homolog 3)
- PLS1 (plastin 1)
- POLG2 (DNA polymerase gamma 2, accessory subunit)
- POLR2D (RNA polymerase II subunit D)
- PPP1R9A (protein phosphatase 1 regulatory subunit 9A)
- PREP (prolyl endopeptidase)
- PTPN13 (protein tyrosine phosphatase non-receptor type 13)
- RBBP6 (RB binding protein 6, ubiquitin ligase)
- RBFA (ribosome binding factor A)
- RBM17 (RNA binding motif protein 17)
- RBM25 (RNA binding motif protein 25)
- RBM5 (RNA binding motif protein 5)
- RFFL (ring finger and FYVE like domain containing E3 ubiquitin protein ligase)
- RPF1 (ribosome production factor 1 homolog)
- SATB2 (SATB homeobox 2)
- SMARCA4 (SWI/SNF related BAF chromatin remodeling complex subunit ATPase 4)
- SNAPC4 (small nuclear RNA activating complex polypeptide 4)
- SNRPD2 (small nuclear ribonucleoprotein D2 polypeptide)
- SNRPE (small nuclear ribonucleoprotein polypeptide E)
- SRSF5 (serine and arginine rich splicing factor 5)
- STRBP (spermatid perinuclear RNA binding protein)
- SUZ12 (SUZ12 polycomb repressive complex 2 subunit)
- TAF6 (TATA-box binding protein associated factor 6)
- TCEAL4 (transcription elongation factor A like 4)
- TDP2 (tyrosyl-DNA phosphodiesterase 2)
- TFIP11 (tuftelin interacting protein 11)
- TH (tyrosine hydroxylase)
- TIMMDC1 (translocase of inner mitochondrial membrane domain containing 1)
- TMEM63A (transmembrane protein 63A)
- TOX4 (TOX high mobility group box family member 4)
- TRMT61A (tRNA methyltransferase 61A)
- VPS28 (VPS28 subunit of ESCRT-I)
- VPS37A (VPS37A subunit of ESCRT-I)
- WIPF1 (WAS/WASL interacting protein family member 1)
- ZBTB7A (zinc finger and BTB domain containing 7A)
